Organism: Canis lupus familiaris
Source: Gene Ontology annotations
Aspect: biological process
Evidence codes: IEA electronic annotation

Genes annotated directly (3):
- ACE2 (angiotensin converting enzyme 2): involved in, IEA
- LRRC15 (leucine rich repeat containing 15): involved in, IEA
- GAS6 (growth arrest specific 6): involved in, IEA

Further genes annotated to more specific terms (1):
- TMPRSS2 (transmembrane serine protease 2)

GO term: receptor-mediated virion attachment to host cell
The process by which a virion attaches to a host cell by binding to a receptor on the host cell surface.
Identifier: GO:0046813
Synonyms: virion attachment, binding of host cell surface receptor
Parent terms: is a virion attachment to host cell
Child terms with annotated genes: entry receptor-mediated virion attachment to host cell (2)
